Organism: Homo sapiens
Source: ChEA3 tissue library, lymphatic
Content: genes co-expressed with the factor in samples of this tissue

Co-expressed genes (300):
CAMSAP1 CHEK2P2 PCDHB10 PCDHB12 SPTBN2 CAVIN4 AC104057.1 ZNF214 TSNAX-DISC1 MAP2 RP11-61N20.3 AC021106.1 CTB-16J4.1 YBX1P1 ODAD2 DPY19L2P1 CSRNP3 RPL7P11 ZNF426 PCDHGA4 ZNF676 TTL AC145141.1 PSG1 PCLO
NKAIN2 PCDHB18P RP11-211A18.2 RP11-389C8.1 MSH4 TMEM215 PSG9 RCOR2 YWHAEP5 CTD-2331H12.8 RPS2P48 TEKT2 TPI1P1 MTND3P22 PMCHL2 HMGN2P3 HMGB1P11 PTPRQ PSG6 ZIM2 SCML2 POU3F2 HAUS6P3 WDR88 KCNQ2
ATRNL1 ADAM11 PBOV1 NPM1P35 CEACAMP10 RP11-160C18.2 PKIB IRX2 CACNA2D1 NME5 RAC1P4 PRDX1P1 RP11-697H10.1 ZNF887P RP13-492C18.2 PANX3 BEST2 FEM1A HNRNPH1P3 RP11-301G23.1 ISL1 RP11-475E11.9 NRXN1 AC009948.7 CD164L2
BRAFP1 ZNF479 PSAPL1 RP1-4G17.5 KRT36 RP11-522B15.6 CNTNAP3P2 ESRRG RP11-560B16.5 POLR3DP1 SRRM3 MYO3A SEMA3E AC005477.1 RP11-234A1.1 SNRPD2P1 INSM1 RP11-656G20.1 CEACAMP11 NUP155 RP11-65E22.2 KCTD9P3 KCND2 RP11-796G6.1 RP1-179P9.3
HTR1F MSI1 RP11-20I20.1 USH2A XPOTP1 SGO1P1 ZMAT4 PAICSP4 DYNLL1P1 SOX1 RP11-713C19.2 PHB1P5 PCNPP5 FAM90A17 COL22A1 ZNF536 RPS3AP39 CTC-575C13.4 SALL3 UNCX DUX4L32 RP3-481A17.1 SEZ6L BARHL1 RP11-311D14.1
AC092568.1 SOD2P1 HNRNPCP6 RP11-552O4.2 AP000361.2 EIF4BP2 VTI1BP4 UBE2V1P11 KCNMB3P1 RBFOX1 DNAJB3P MTND1P35 LMOD2 ZNF859P MTCO3P43 GRXCR1 ATOH1 POU4F2 AC004022.8 CUL4AP1 MTCO1P21 REXO1L6P CDK5R2 CCER2 AKIRIN1P1
AC104131.1 NEUROD4 AC016734.2 CBLL2 AL356806.3 RP1-136J15.5 OSBPL9P2 RP11-447H19.2 RP11-272P10.3 RP11-551G24.3 OR4C13 VN1R69P YPEL5P3 RP5-837M10.1 OR4D9 SAGE2P RP11-321E2.7 FAM166AP2 AL357140.1 C2orf69P3 LUZP4 RP11-568G20.2 MTND5P8 AK4P6 RP11-321E2.9
CLK2P1 CRIPTOP2 RP11-321E2.8 THAP12P1 AC136352.2 C18orf63 SHC1P1 PTTG3P OR7C1 SKA2P1 HMGB1P46 ADAM24P RP11-79L9.2 RP1-203P18.1 SPHAR RPL18AP15 TFAP2B KCNJ18 POU1F1 MTATP6P26 KLHL23 SPMAP2 TMEM253 GAPDHP24 SPATA46
STK32A CICP9 RP11-249L21.4 CTC-441N14.4 KRT18P20 NACA2 RP11-488L18.1 SHISAL2B EZH2P1 RP11-25J3.2 RP11-666O2.4 BCRP7 CNTNAP5 RAX ELOA3BP RP1-99E18.2 SSX9P NDUFS1 RP6-159A1.2 KCNH6 FAXC SMIM18 CELF3 PCDH8 CRHR2
CCDC187 IGFBPL1 ACTL6B TTLL8 SLC31A1P1 SLC47A2 TMEM25 RP4-792G4.3 PKMP1 SLC13A1 ZPR1P1 PHKA1 SHC3 TCP10L3 SAMD13 AQP4 RP4-614C10.1 KLHL10 LDHAL6FP DLX4 ATP8A2 HEPACAM2 YWHAZP4 RPS3AP34 LRTM2
RP11-1166P10.1 ZNF263 SLITRK1 FCN2 POU5F1P4 RP13-638C3.6 ACAN PCDHB3 SPIN1 RGS8 TUBAP2 ASIC4 SPATA2P1 DOCK1 SINHCAFP2 TAC3 ERC2 DPP10 CHRNA6 YWHAZP2 ELAVL3 STXBP1 RP11-529F4.1 SYT8 SSXP10
FDPSP2 AQP10 ENAH ELAVL4 GRM8 ELOVL2 PDIA2 TMEM240 CFAP61 BCO1 CNPY1 REPS1 RP11-404F10.6 CHCHD2P6 TCERG1L ACTG1P4 AHCYP4 USH1G RAB39A CHST9 ATP2B3 CYCSP48 SLC8A2 WDR3 KCNB2

Transcription factor: ZNF658 (zinc finger protein 658)
